galactose catabolic process
Saccharomyces cerevisiae S288C, Gene Ontology annotations

The chemical reactions and pathways resulting in the breakdown of galactose, the aldohexose galacto-hexose.

Identifier: GO:0019388
Synonyms: galactose breakdown; galactose catabolism; galactose degradation
Parent terms: is a galactose metabolic process; is a hexose catabolic process
Child terms with annotated genes: beta-D-galactose catabolic process via UDP-galactose, Leloir pathway (5)
Aspect: biological process
Evidence codes: IEA electronic annotation; IGI genetic interaction; IMP mutant phenotype; RCA reviewed computational analysis

Genes annotated directly (6):
- GAL1 (galactokinase): involved in, RCA
- GAL10 (bifunctional UDP-glucose 4-epimerase/aldose 1-epimerase): involved in, RCA
- GRE3 (trifunctional aldehyde reductase/xylose reductase/glucose 1-dehydrogenase (NADP(+))): involved in, IGI with GAL7 PMID:18811659; IGI with GAL1 PMID:18811659
- GAL7 (UDP-glucose:hexose-1-phosphate uridylyltransferase): involved in, RCA
- PGM2 (phosphoglucomutase PGM2): involved in, IMP PMID:13887540; IMP PMID:14264884; IGI with PGM1 PMID:8119301; IMP PMID:8119301; 2 more
- PGM1 (phosphoglucomutase PGM1): involved in, IGI with PGM2 PMID:8119301; IEA; RCA

Further genes annotated to more specific terms (2):
YHR210C, YNR071C
